# nucleobase transport

Organism: Sus scrofa
Source: Gene Ontology annotations
Aspect: biological process
Evidence codes: IEA electronic annotation

The directed movement of a nucleobase, any nitrogenous base that is a constituent of a nucleoside, nucleotide, or nucleic acid, into, out of or within a cell, or between cells, by means of some agent such as a transporter or pore.

Genes annotated directly (1):
- SLC29A2 (solute carrier family 29 member 2): involved in, IEA

Further genes annotated to more specific terms (4):
SLC28A3, SLC28A2, SLC23A3, SLC28A1

Identifier: GO:0015851
Synonyms: nucleobase transmembrane transport
Parent terms: is a nitrogen compound transport
Child terms with annotated genes: purine nucleobase transport (5); pyrimidine nucleobase transport (4)
